Organism: Mus musculus
Source: Gene Ontology annotations
Aspect: biological process
Evidence codes: IEA electronic annotation; ISO sequence orthology; ISS sequence or structural similarity

Genes annotated directly (2):
- Ccar2 (cell cycle activator and apoptosis regulator 2): involved in, ISS; IEA; ISO
- Tti1 (TELO2 interacting protein 1): involved in, ISS; IEA; ISO

Further genes annotated to more specific terms (1):
Map3k20

GO term: positive regulation of DNA damage checkpoint
Any process that activates or increases the frequency, rate or extent of a DNA damage checkpoint.
Identifier: GO:2000003
Parent terms: is a positive regulation of cell cycle checkpoint; is a regulation of DNA damage checkpoint
Regulates: positively regulates DNA damage checkpoint signaling
Child terms with annotated genes: positive regulation of mitotic DNA damage checkpoint (1)
